GO term: nuclear cyclin-dependent protein kinase holoenzyme complex
Species: Macaca mulatta
Database: Gene Ontology annotations
Description: Cyclin-dependent protein kinase (CDK) complex found in the nucleus.
Identifier: GO:0019908
Parent terms: is a cyclin-dependent protein kinase holoenzyme complex; is a nuclear protein-containing complex
Child terms with annotated genes: transcription factor TFIIH holo complex (10); cyclin/CDK positive transcription elongation factor complex (8); CKM complex (5)
Aspect: cellular component
Evidence codes: IEA electronic annotation

Genes annotated directly (1):
- CDK13 (cyclin dependent kinase 13): part of, IEA

Further genes annotated to more specific terms (22):
- GTF2H2 (general transcription factor IIH subunit 2)
- CDK7 (cyclin dependent kinase 7)
- CCNT1 (cyclin T1)
- GTF2H5 (general transcription factor IIH subunit 5)
- GTF2H4 (general transcription factor IIH subunit 4)
- CDK19 (cyclin dependent kinase 19)
- MNAT1 (MNAT1 component of CDK activating kinase)
- CDK12 (cyclin dependent kinase 12)
- GTF2H3 (general transcription factor IIH subunit 3)
- CDK9 (cyclin dependent kinase 9)
- MED12 (mediator complex subunit 12)
- CCNH (cyclin H)
- SNW1 (SNW domain containing 1)
- CCNK (cyclin K)
- CDK8 (cyclin dependent kinase 8)
- CCNC (cyclin C)
- MED13 (mediator complex subunit 13)
- ERCC2 (ERCC excision repair 2, TFIIH core complex helicase subunit)
- CCNT2 (cyclin T2)
- GTF2H1 (general transcription factor IIH subunit 1)
- RB1 (RB transcriptional corepressor 1)
- ERCC3 (ERCC excision repair 3, TFIIH core complex helicase subunit)
